GO term: tendon development
Species: Macaca mulatta
Database: Gene Ontology annotations
Description: The process whose specific outcome is the progression of a tendon over time, from its formation to the mature structure. A tendon is a fibrous, strong, connective tissue that connects muscle to bone or integument and is capable of withstanding tension. Tendons and muscles work together to exert a pulling force.
Identifier: GO:0035989
Parent terms: is a connective tissue development
Child terms with annotated genes: tendon formation (1)
Aspect: biological process
Evidence codes: IBA biological aspect of ancestor

Genes annotated directly (1):
- COMP (cartilage oligomeric matrix protein): involved in, IBA

Further genes annotated to more specific terms (1):
- BMP4 (bone morphogenetic protein 4)
